increased mesothelioma incidence
Mus musculus, Mouse Genome Informatics, Mammalian Phenotype annotations of single-gene genotypes

greater than the expected number of neoplasms derived from the lining cells of the pleura and peritoneum, in a specific population in a given time period; is composed of spindle cells or fibrous tissue which may enclose glandlike spaces lined by cuboidal cells

Identifier: MP:0010309
Parent terms: is a increased classified tumor incidence

Genes whose perturbation gives this phenotype (4):
- Bap1 (Brca1 associated protein 1): Bap1<em1Test>/Bap1<+> PMID:26896281; Bap1<em2Test>/Bap1<+> PMID:26896281
- Kras (Kras proto-oncogene, GTPase): Kras<tm2Tyj>/Kras<+> PMID:17486075
- Nf2 (neurofibromin 2): Nf2<tm1Gth>/Nf2<+> PMID:10887156
- Rint1 (RAD50 interactor 1): Rint1<tm1Whl>/Rint1<+> PMID:17470549
